putative-cssRS iModulon
Bacillus subtilis 168, iModulonDB, dataset modulome

Category: Lifestyles
Method: independent component analysis of an RNA expression compendium
Expression variance explained: 0.18%

Member genes:
- yfkS (BSU_07770): D protein for the [[protein|7CE0CAF27B1C0F507E783B8B80622270B00634FD]]-[[protein|B7EEC1910715507596734540D24B3C93B4B7065F]]-[[protein|7A62875A659B9F0967C392F38895D9E15A29D559]] germinant receptor
- yfkR (BSU_07780): part of the [[protein|7CE0CAF27B1C0F507E783B8B80622270B00634FD]]-[[protein|B7EEC1910715507596734540D24B3C93B4B7065F]]-[[protein|7A62875A659B9F0967C392F38895D9E15A29D559]] germinant receptor
- bsrE (BSU_18978): type I toxin (BsrE/AsrE)
- cssR (BSU_33010): two-component response regulator ([SW|OmpR family]) [Signal transduction]
- cssS (BSU_33020): two-component sensor kinase [Signal transduction]
- gerBB (BSU_35810): nutrient receptor [Amino acid transport and metabolism]
- gerBC (BSU_35820): nutrient receptor
